Organism: Aspergillus nidulans FGSC A4
Source: Gene Ontology annotations
Aspect: molecular function
Evidence codes: IBA biological aspect of ancestor; IEA electronic annotation

Genes annotated directly (2):
- aarA: enables, IBA; IEA
- ANIA_03495 (protein inpA): enables, IBA

GO term: L-aminoadipate-semialdehyde dehydrogenase [NAD(P)+] activity
Catalysis of the reaction: (S)-2-amino-6-oxohexanoate + NAD(P)+ + H2O = L-2-aminoadipate + NAD(P)H + 2 H+.
Identifier: GO:0004043
Synonyms: L-aminoadipate-semialdehyde dehydrogenase activity
Parent terms: is a aldehyde dehydrogenase [NAD(P)+] activity
